positive regulation of hepatic stellate cell activation
Macaca mulatta, Gene Ontology annotations

Any process that activates or increases the frequency, rate or extent of hepatic stellate cell activation.

Identifier: GO:2000491
Parent terms: is a positive regulation of cell activation; is a regulation of hepatic stellate cell activation
Regulates: positively regulates hepatic stellate cell activation
Aspect: biological process
Evidence codes: IEA electronic annotation

Genes annotated directly (1):
- RPS6KA1 (ribosomal protein S6 kinase A1): involved in, IEA
